# TG(18:3(9Z,12Z,15Z)/18:2(9Z,12Z)/o-18:0)

Organism: Homo sapiens
Source: Harmonizome dataset HMDB Metabolites of Enzymes
Set type: metabolite
Association: protein-metabolite associations by manual literature curation
Measurement: association by literature curation

Genes (34):
- APOA1 (apolipoprotein A1)
- APOA4 (apolipoprotein A4)
- APOA5 (apolipoprotein A5)
- APOB (apolipoprotein B)
- APOC3 (apolipoprotein C3)
- APOE (apolipoprotein E)
- CD36 (CD36 molecule (CD36 blood group))
- CEL (carboxyl ester lipase)
- CES1 (carboxylesterase 1)
- CETP (cholesteryl ester transfer protein)
- CPT1A (carnitine palmitoyltransferase 1A)
- CPT1B (carnitine palmitoyltransferase 1B)
- CPT2 (carnitine palmitoyltransferase 2)
- DGAT1 (diacylglycerol O-acyltransferase 1)
- DGAT2 (diacylglycerol O-acyltransferase 2)
- LIPA (lipase A, lysosomal acid type)
- LIPC (lipase C, hepatic type)
- LIPE (lipase E, hormone sensitive type)
- LIPF (lipase F, gastric type)
- LIPG (lipase G, endothelial type)
- LPL (lipoprotein lipase)
- MGLL (monoglyceride lipase)
- MOGAT1 (monoacylglycerol O-acyltransferase 1)
- MOGAT2 (monoacylglycerol O-acyltransferase 2)
- MOGAT3 (monoacylglycerol O-acyltransferase 3)
- MTTP (microsomal triglyceride transfer protein)
- P4HB (prolyl 4-hydroxylase subunit beta)
- PLB1 (phospholipase B1)
- PNLIP (pancreatic lipase)
- PNLIPRP1 (pancreatic lipase related protein 1)
- PNLIPRP2 (pancreatic lipase related protein 2 (gene/pseudogene))
- PNPLA3 (patatin like domain 3, 1-acylglycerol-3-phosphate O-acyltransferase)
- PNPLA4 (patatin like domain 4, phospholipase and triacylglycerol lipase)
- SLC27A1 (solute carrier family 27 member 1)

Link: http://www.hmdb.ca/metabolites/HMDB55259
